Organism: Homo sapiens
Source: Harmonizome dataset GO Biological Process Annotations 2023
Set type: biological process
Association: gene-biological process associations from curated gene annotations
Measurement: association by literature curation

Genes (20):
AQP1, AQP10, AQP11, AQP2, AQP3, AQP4, AQP5, AQP6, AQP7, AQP7P3, AQP8, AQP9, AVP, LOC100509620, NHERF4, PDPN, SLC26A6, SLC4A11, TNPO1, UPK3A

Set: fluid transport
The directed movement of substances that are in liquid form in normal living conditions into, out of or within a cell, or between cells, by means of some agent such as a transporter or pore. (Gene Ontology, GO_0042044)
Link: http://amigo.geneontology.org/amigo/term/GO_0042044
